Organism: Danio rerio
Source: FishEnrichr library GO Biological Process GeneRIF Predicted zscore
Set type: genes predicted for the term from their co-expression with genes already linked to it

Genes (89):
loxl3b il6st aqp8a.1 ltbp3 egfl7 tgfb3 kdm6ba mmp2 zbtb4 dpt cyp26b1 il4r.1 klf6a socs3a tie1 crip2 mcamb fosl2 acvrl1 hes1 tmem88a fermt2 tcf21 ccdc80 ptgs2a
heg1 jun sox18 dusp6 bmp10 notch1b myo18ab trpv4 lzts2a igf2b gna12a egfra kdrl zeb1b epas1b fgfr2 crispld2 flt1 serpine1 dll4 spry4 cxcl18b gas6 ednraa macf1a
jam3b cdh5 kdr tgfb2 foxc1b tbx2b mical2a esama rhoua robo4 ackr3b hapln1a cdh2 pdgfrb bag3 sox7 fosab adgra2 ldb2a itgb1a msna kank3 mmp14b creb3l2 myh10
cav1 flt4 myo1cb vegfaa foxo4 sptan1 sdc4 igfbp6b egr1 frem1b hspg2 mdka plod1a ddit3

Gene list: glycogen metabolic process (GO:0005977)
